Gene set: PMC6815639 F7
Species: Homo sapiens
Database: Enrichr library PFOCR Pathways 2023
Study: PMC6815639
Set type: genes read from a pathway figure of a published paper
Resource: https://pfocr.wikipathways.org/

Genes (18):
ATM, BCR, BIK, CD40, IGH, IL16, LAT, LBP, LCK, LTA, LTB, MIP, NGF, SYK, TIRAP, TNF, TRADD, TRAF6
